Pathway: Etoposide Metabolism Pathway
Species: Homo sapiens
Database: PathWhiz, Enrichment Map gene sets
Identifier: PW000577

Genes (20):
ABCB1, ABCC3, CYP3A4, CYP3A5, DNAJB11, ERP29, HSP90B1, HSPA5, HYOU1, MPO, PDIA2, PDIA4, PDIA6, PPIB, PTGS1, PTGS2, SDF2L1, TOP2A, TOP2B, UGT1A1
